Organism: Homo sapiens
Source: miEAA, GO Annotations indirect mature

microRNAs (92):
hsa-miR-192-5p, hsa-miR-4694-3p, hsa-miR-106b-5p, hsa-miR-206, hsa-miR-32-3p, hsa-miR-215-5p, hsa-miR-146a-5p, hsa-miR-125a-5p, hsa-miR-10a-5p, hsa-miR-17-3p, hsa-miR-199a-3p, hsa-miR-548g-3p, hsa-miR-15a-5p, hsa-miR-15b-5p, hsa-miR-26b-5p, hsa-miR-491-3p, hsa-miR-19b-3p, hsa-miR-4279, hsa-miR-6077, hsa-miR-223-3p, hsa-miR-320a-3p, hsa-miR-6835-3p, hsa-miR-200b-3p, hsa-miR-568, hsa-miR-4662a-5p,
hsa-miR-125b-5p, hsa-miR-26a-5p, hsa-miR-216a-5p, hsa-miR-143-3p, hsa-miR-27a-3p, hsa-let-7i-5p, hsa-miR-4799-5p, hsa-miR-630, hsa-miR-3658, hsa-miR-146b-5p, hsa-miR-154-5p, hsa-miR-526b-5p, hsa-miR-218-5p, hsa-miR-1-3p, hsa-miR-4803, hsa-miR-16-5p, hsa-miR-5692a, hsa-miR-101-3p, hsa-miR-19a-3p, hsa-miR-21-5p, hsa-miR-4659a-3p, hsa-miR-181a-5p, hsa-miR-181b-2-3p, hsa-miR-34a-5p, hsa-miR-518a-5p,
hsa-miR-200c-3p, hsa-miR-124-3p, hsa-miR-548aa, hsa-miR-4738-3p, hsa-miR-2681-3p, hsa-miR-24-3p, hsa-miR-4659b-3p, hsa-miR-1236-3p, hsa-miR-195-5p, hsa-miR-4422, hsa-miR-98-5p, hsa-miR-183-3p, hsa-miR-101-5p, hsa-miR-409-3p, hsa-miR-296-5p, hsa-miR-4698, hsa-miR-375-3p, hsa-miR-548as-3p, hsa-miR-548ap-3p, hsa-miR-8485, hsa-miR-155-5p, hsa-let-7b-5p, hsa-miR-942-5p, hsa-miR-320b, hsa-miR-548at-3p,
hsa-miR-7-5p, hsa-miR-495-3p, hsa-miR-548ay-3p, hsa-miR-548t-3p, hsa-miR-320c, hsa-miR-4742-3p, hsa-miR-122-5p, hsa-miR-4452, hsa-miR-29b-3p, hsa-miR-135a-5p, hsa-miR-105-5p, hsa-miR-1468-3p, hsa-miR-19b-1-5p, hsa-miR-335-5p, hsa-miR-204-5p, hsa-let-7g-3p, hsa-miR-23a-5p

microRNA set: positive regulation of nitric-oxide synthase biosynthetic process (GO:0051770)
